small molecule transport: decreased (D-methionine)
Saccharomyces cerevisiae S288C, Saccharomyces Genome Database phenotype annotations

Parent terms: is a small molecule transport: decreased

Genes whose perturbation gives this phenotype (1):
- GAP1 (amino acid permease GAP1): unspecified, classical genetics PMID:5474888
